Organism: Danio rerio
Source: Gene Ontology annotations
Aspect: biological process
Evidence codes: IDA direct assay; IEA electronic annotation; IGI genetic interaction; IMP mutant phenotype

Genes annotated directly (55):
- adgra3 (adhesion G protein-coupled receptor A3): acts upstream of or within, IGI with ZFIN:ZDB-GENO-130827-4, ZFIN:ZDB-MRPHLNO-131003-5 PMID:23821037; IGI with ZFIN:ZDB-GENO-131003-4, ZFIN:ZDB-MRPHLNO-131003-5 PMID:23821037
- bbs10 (Bardet-Biedl syndrome 10): acts upstream of or within, IMP PMID:16582908; IMP PMID:17160889
- bbs12 (Bardet-Biedl syndrome 12): acts upstream of or within, IMP PMID:17160889
- bbs4 (Bardet-Biedl syndrome 4): acts upstream of or within, IMP PMID:16582908
- bcl2l16 (BCL2 like 16): acts upstream of or within, IMP PMID:23942336
- cdh1 (cadherin 1, type 1, E-cadherin (epithelial)): involved in, IMP PMID:15162505; IEA
- def6a (DEF6 guanine nucleotide exchange factor a): acts upstream of or within, IMP PMID:22039507
- desi2 (desumoylating isopeptidase 2): acts upstream of or within, IGI with ZFIN:ZDB-MRPHLNO-050318-3, ZFIN:ZDB-MRPHLNO-080912-1 PMID:18538138; IMP PMID:18538138
- diaph2 (diaphanous related formin 2): acts upstream of or within, IGI with ZFIN:ZDB-MRPHLNO-090115-2, ZFIN:ZDB-MRPHLNO-090115-3 PMID:18941507; IMP PMID:18941507
- dnaaf1 (dynein axonemal assembly factor 1): acts upstream of or within, IMP PMID:20179356
- dnaaf11 (dynein axonemal assembly factor 11): acts upstream of or within, IGI with ZFIN:ZDB-MRPHLNO-060209-7, ZFIN:ZDB-MRPHLNO-080929-4 PMID:18539122; IGI with ZFIN:ZDB-MRPHLNO-080929-3, ZFIN:ZDB-MRPHLNO-080929-4 PMID:18539122
- dsc2l (desmocollin 2 like): acts upstream of or within, IMP PMID:22235774 | involved in, IEA
- dsg2.1 (desmoglein 2, tandem duplicate 1): acts upstream of or within, IMP PMID:22235774 | involved in, IEA
- fer (fer tyrosine kinase): acts upstream of or within, IMP PMID:25184253
- fyna (FYN proto-oncogene, Src family tyrosine kinase a): acts upstream of or within, IGI with ZFIN:ZDB-MRPHLNO-041217-10, ZFIN:ZDB-MRPHLNO-050128-3, ZFIN:ZDB-MRPHLNO-070304-3 PMID:15815683; IGI with ZFIN:ZDB-MRPHLNO-041217-11, ZFIN:ZDB-MRPHLNO-050128-3, ZFIN:ZDB-MRPHLNO-070304-3 PMID:15815683; IGI with ZFIN:ZDB-MRPHLNO-050128-3, ZFIN:ZDB-MRPHLNO-070304-3 PMID:15815683
- fynb (FYN proto-oncogene, Src family tyrosine kinase b): acts upstream of or within, IGI with ZFIN:ZDB-MRPHLNO-041217-10, ZFIN:ZDB-MRPHLNO-050128-3, ZFIN:ZDB-MRPHLNO-070304-3 PMID:15815683; IGI with ZFIN:ZDB-MRPHLNO-041217-11, ZFIN:ZDB-MRPHLNO-050128-3, ZFIN:ZDB-MRPHLNO-070304-3 PMID:15815683; IGI with ZFIN:ZDB-MRPHLNO-050128-3, ZFIN:ZDB-MRPHLNO-070304-3 PMID:15815683
- gdf3 (growth differentiation factor 3): acts upstream of or within, IGI with setdb2 PMID:24892953; IMP PMID:24892953
- invs (inversin): acts upstream of or within, IGI with ZFIN:ZDB-MRPHLNO-060209-7, ZFIN:ZDB-MRPHLNO-080929-3 PMID:18539122; IGI with ZFIN:ZDB-MRPHLNO-080929-3, ZFIN:ZDB-MRPHLNO-080929-4 PMID:18539122
- kdm6a (lysine demethylase 6A): acts upstream of or within, IMP PMID:30018450
- kmt2d (lysine methyltransferase 2D): acts upstream of or within, IMP PMID:30018450
- lats2 (large tumor suppressor kinase 2): acts upstream of or within, IGI with ZFIN:ZDB-MRPHLNO-100415-2, ZFIN:ZDB-MRPHLNO-100415-4 PMID:19842174; IMP PMID:19842174
- lpp (LIM domain containing preferred translocation partner in lipoma): acts upstream of or within, IGI with ZFIN:ZDB-MRPHLNO-041217-5, ZFIN:ZDB-MRPHLNO-081212-1 PMID:18582857; IGI with ZFIN:ZDB-MRPHLNO-050718-1, ZFIN:ZDB-MRPHLNO-081212-1 PMID:18582857; IMP PMID:18582857
- map2k4b (mitogen-activated protein kinase kinase 4b): acts upstream of or within, IMP PMID:20564202
- mapk9 (mitogen-activated protein kinase 9): acts upstream of or within, IMP PMID:20564202
- mcc (MCC regulator of WNT signaling pathway): acts upstream of or within, IGI with ZFIN:ZDB-MRPHLNO-141210-1 PMID:25183869
- mcu (mitochondrial calcium uniporter): acts upstream of or within, IMP PMID:23942336
- mkks (MKKS centrosomal shuttling protein): acts upstream of or within, IMP PMID:16582908; IMP PMID:17160889
- ofd1 (OFD1 centriole and centriolar satellite protein): acts upstream of or within, IGI with ZFIN:ZDB-GENO-070305-2, ZFIN:ZDB-MRPHLNO-090312-2 PMID:18971206; IGI with ZFIN:ZDB-MRPHLNO-041217-10, ZFIN:ZDB-MRPHLNO-090312-2 PMID:18971206; IGI with ZFIN:ZDB-MRPHLNO-041217-5, ZFIN:ZDB-MRPHLNO-090312-2 PMID:18971206; IMP PMID:18971206
- pfn1 (profilin 1): acts upstream of or within, IGI with ZFIN:ZDB-MRPHLNO-090115-2, ZFIN:ZDB-MRPHLNO-090115-3 PMID:18941507; IMP PMID:18941507
- porcn (porcupine O-acyltransferase): acts upstream of or within, IGI with ZFIN:ZDB-MRPHLNO-041217-10, ZFIN:ZDB-MRPHLNO-120614-3 PMID:22357957; IGI with ZFIN:ZDB-MRPHLNO-041217-11, ZFIN:ZDB-MRPHLNO-120614-3 PMID:22357957; IMP PMID:22357957
- prmt1 (protein arginine methyltransferase 1): acts upstream of or within, IMP PMID:21214862
- ptenb (phosphatase and tensin homolog B): acts upstream of or within, IMP PMID:21494560
- ptpra (protein tyrosine phosphatase receptor type A): acts upstream of or within, IGI with ZFIN:ZDB-MRPHLNO-041217-10, ZFIN:ZDB-MRPHLNO-100614-1 PMID:20188722; IMP PMID:20188722
- ptprea (protein tyrosine phosphatase receptor type Ea): acts upstream of or within, IGI with ZFIN:ZDB-MRPHLNO-041217-10, ZFIN:ZDB-MRPHLNO-100714-3, ZFIN:ZDB-MRPHLNO-100714-4 PMID:20188722; IGI with ZFIN:ZDB-MRPHLNO-100714-3, ZFIN:ZDB-MRPHLNO-100714-4 PMID:20188722
- ptpreb (protein tyrosine phosphatase receptor type Eb): acts upstream of or within, IGI with ZFIN:ZDB-MRPHLNO-041217-10, ZFIN:ZDB-MRPHLNO-100714-3, ZFIN:ZDB-MRPHLNO-100714-4 PMID:20188722; IGI with ZFIN:ZDB-MRPHLNO-100714-3, ZFIN:ZDB-MRPHLNO-100714-4 PMID:20188722
- rack1 (receptor for activated C kinase 1): acts upstream of or within, IGI with ZFIN:ZDB-MRPHLNO-041217-5, ZFIN:ZDB-MRPHLNO-110222-3 PMID:21262816; IMP PMID:21262816
- rap1ab (RAP1A, member of RAS oncogene family b): acts upstream of or within, IGI with ZFIN:ZDB-CRISPR-151208-1, ZFIN:ZDB-CRISPR-151208-2 PMID:30018450
- rap1b (RAP1B, member of RAS oncogene family): acts upstream of or within, IGI with ZFIN:ZDB-CRISPR-151208-1, ZFIN:ZDB-CRISPR-151208-2 PMID:30018450
- ror2 (receptor tyrosine kinase-like orphan receptor 2): acts upstream of or within, IGI with ZFIN:ZDB-MRPHLNO-141201-20 PMID:25183869
- s1pr2 (sphingosine-1-phosphate receptor 2): acts upstream of or within, IDA PMID:19062281
- scrib (scribble planar cell polarity protein): acts upstream of or within, IGI with ZFIN:ZDB-MRPHLNO-050718-1, ZFIN:ZDB-MRPHLNO-081212-1 PMID:18582857; IGI with ZFIN:ZDB-GENO-130827-4, ZFIN:ZDB-MRPHLNO-131003-5 PMID:23821037
- setdb2 (SET domain bifurcated histone lysine methyltransferase 2): acts upstream of or within, IGI with gdf3 PMID:24892953; IMP PMID:24892953
- swap70b (switching B cell complex subunit SWAP70b): acts upstream of or within, IMP PMID:24177263
- tab2 (TGF-beta activated kinase 1 (MAP3K7) binding protein 2): acts upstream of or within, IMP PMID:20493459
- tdgf1 (teratocarcinoma-derived growth factor 1): acts upstream of or within, IMP PMID:14499649
- tdp2b (tyrosyl-DNA phosphodiesterase 2b): acts upstream of or within, IMP PMID:18039968
- tmem216 (transmembrane protein 216): acts upstream of or within, IGI with ZFIN:ZDB-MRPHLNO-120111-8, ZFIN:ZDB-MRPHLNO-120111-9 PMID:22152675
- tmem237a (transmembrane protein 237a): acts upstream of or within, IGI with ZFIN:ZDB-MRPHLNO-120111-8, ZFIN:ZDB-MRPHLNO-120111-9 PMID:22152675
- tmem237b (transmembrane protein 237b): acts upstream of or within, IGI with ZFIN:ZDB-MRPHLNO-120111-8, ZFIN:ZDB-MRPHLNO-120111-9 PMID:22152675
- tmem67 (transmembrane protein 67): acts upstream of or within, IGI with ZFIN:ZDB-MRPHLNO-120111-8, ZFIN:ZDB-MRPHLNO-120111-9 PMID:22152675
- tnika (TRAF2 and NCK interacting kinase a): acts upstream of or within, IMP PMID:16794032
- vangl2 (VANGL planar cell polarity protein 2): acts upstream of or within, IGI with gpc4, ZFIN:ZDB-GENO-070906-2 PMID:17239849; IGI with ZFIN:ZDB-MRPHLNO-041217-5, ZFIN:ZDB-MRPHLNO-081212-1 PMID:18582857; IGI with ZFIN:ZDB-GENO-070305-2, ZFIN:ZDB-MRPHLNO-090312-2 PMID:18971206; IGI with ZFIN:ZDB-MRPHLNO-041217-5, ZFIN:ZDB-MRPHLNO-090312-2 PMID:18971206; 3 more | involved in, IMP PMID:10992326; IGI with prickle1a PMID:12874125; IMP PMID:9007230; IMP PMID:9007236
- wnt11f2 (wnt 11, family member 2): acts upstream of or within, IGI with ZFIN:ZDB-GENO-100715-12 PMID:11702784; IMP PMID:12062050; IMP PMID:12676324; IGI with ZFIN:ZDB-MRPHLNO-041217-10, ZFIN:ZDB-MRPHLNO-050128-3, ZFIN:ZDB-MRPHLNO-070304-3 PMID:15815683; 7 more
- wnt5b (wingless-type MMTV integration site family, member 5b): acts upstream of or within, IMP PMID:12676324; IGI with ZFIN:ZDB-MRPHLNO-041217-11, ZFIN:ZDB-MRPHLNO-050128-3, ZFIN:ZDB-MRPHLNO-070304-3 PMID:15815683; IMP PMID:15815683; IGI with ZFIN:ZDB-MRPHLNO-041217-11, ZFIN:ZDB-MRPHLNO-080801-1 PMID:18159945; 3 more
- yes1 (YES proto-oncogene 1, Src family tyrosine kinase): acts upstream of or within, IGI with ZFIN:ZDB-MRPHLNO-041217-10, ZFIN:ZDB-MRPHLNO-050128-3, ZFIN:ZDB-MRPHLNO-070304-3 PMID:15815683; IGI with ZFIN:ZDB-MRPHLNO-041217-11, ZFIN:ZDB-MRPHLNO-050128-3, ZFIN:ZDB-MRPHLNO-070304-3 PMID:15815683; IGI with ZFIN:ZDB-MRPHLNO-050128-3, ZFIN:ZDB-MRPHLNO-070304-3 PMID:15815683

Genes annotated directly: involved in, IEA (10):
- cdh26.2 (cadherin 26, tandem duplicate 2)
- cdh27 (cadherin 27)
- cdh2 (cadherin 2, type 1, N-cadherin (neuronal))
- cdh26.1 (cadherin 26, tandem duplicate 1)
- cdh30 (cadherin 30)
- cdh28 (cadherin 28)
- si:dkey-30c15.12 (si:dkey-30c15.12)
- cdh15 (cadherin 15, type 1, M-cadherin (myotubule))
- cdh31 (cadherin 31)
- cdh13 (cadherin 13, H-cadherin (heart))

Further genes annotated to more specific terms (8):
- zeb2a (zinc finger E-box binding homeobox 2a)
- acvr1l (activin A receptor, type 1 like)
- mks1 (MKS transition zone complex subunit 1)
- chrd (chordin)
- ryk (receptor like tyrosine kinase)
- rock2a (rho-associated, coiled-coil containing protein kinase 2a)
- smad5 (SMAD family member 5)
- zbtb4 (zinc finger and BTB domain containing 4)

GO term: convergent extension involved in gastrulation
The morphogenetic process in which an epithelium narrows along one axis and lengthens in a perpendicular axis usually resulting in the formation of the three primary germ layers, ectoderm, mesoderm and endoderm.
Identifier: GO:0060027
Parent terms: is a embryonic morphogenesis; is a convergent extension; part of gastrulation
Child terms with annotated genes: dorsal convergence (11); mediolateral intercalation (3)
